# neuron fate specification

Organism: Homo sapiens
Source: Harmonizome dataset GO Biological Process Annotations
Set type: biological process
Association: gene-biological process associations from curated gene annotations
Measurement: association by literature curation

The process in which a cell becomes capable of differentiating autonomously into a neuron in an environment that is neutral with respect to the developmental pathway. Upon specification, the cell fate can be reversed. (Gene Ontology, GO_0048665)

Genes (23):
NKX2-2, MNX1, DMRTA2, GSX2, SOX1, ASCL1, POU4F1, HOXC10, HOXD10, ISL2, FOXA2, LHX3, DMRT3, TLX3, SIX1, DBX1, ISL1, NTRK3, FEV, FOXA1, ATOH1, EYA1, OLIG3

Link: http://amigo.geneontology.org/amigo/term/GO:0048665
